DNA Double-Strand Break Processing (GO:0000729)
Homo sapiens, Enrichr library GO Biological Process 2026

Set type: genes annotated to a Gene Ontology biological process
Resource: http://www.geneontology.org/

Genes (17):
- RBBP8 (RB binding protein 8, endonuclease)
- SLX1A (structure-specific endonuclease subunit SLX1A)
- DNA2 (DNA replication helicase/nuclease 2)
- MRE11 (MRE11 double strand break repair nuclease)
- RNF138 (ring finger protein 138)
- EXD2 (exonuclease 3'-5' domain containing 2)
- HELQ (helicase, POLQ like)
- RAD52 (RAD52 DNA repair protein)
- BLM (BLM RecQ like helicase)
- UBE2N (ubiquitin conjugating enzyme E2 N)
- SLX4 (SLX4 structure-specific endonuclease subunit)
- SMARCAD1 (SNF2 related chromatin remodeling ATPase with DExD box 1)
- UBE2V2 (ubiquitin conjugating enzyme E2 V2)
- SETMAR (SET and mariner transposase domain methyltransferase)
- ATM (ATM serine/threonine kinase)
- NBN (nibrin)
- RAD50 (RAD50 double strand break repair protein)
